Gene set: PMC7711540 F5
Species: Homo sapiens
Database: Enrichr library PFOCR Pathways 2023
Study: PMC7711540
Set type: genes read from a pathway figure of a published paper
Resource: https://pfocr.wikipathways.org/

Genes (21):
SKA2 TMSB4X ATP11C TMSB10 TPM4 PFN1 PANK3 TLR4 TMEM245 JUN PROC S100A9 IGF1 RELA SEC24B KRT16 CFL1 FOS HUWE1 MIR9-1HG S100A8
